PREDNICARBATE
Homo sapiens, DSigDB

Evidence: ChEMBL activity

Targets (1):
- NFE2L2 (NFE2 like bZIP transcription factor 2): Potency 58.0 nM
